Relations of Homo sapiens ODF1 in MSigDB transcription factor motif sets, through Pathway Commons

ODF1 has its expression controlled by CDC5L; CEBPA; ESRRA; JUN; OR5I1; POU2F1; RFX1; STAT1; ZNF384.